Gene list: mmu-miR-1969
Species: Mus musculus
Database: Enrichr library miRTarBase 2017
Set type: experimentally supported targets of a microRNA
Resource: http://mirtarbase.mbc.nctu.edu.tw/

Genes (13):
- Atl2 (atlastin GTPase 2)
- Glt8d1 (glycosyltransferase 8 domain containing 1)
- Gpatch11 (G patch domain containing 11)
- Hk2 (hexokinase 2)
- Il17rd (interleukin 17 receptor D)
- Neo1 (neogenin)
- Niban3 (niban apoptosis regulator 3)
- Plxna4 (plexin A4)
- Sh3gl2 (SH3-domain GRB2-like 2)
- Snrpb2 (U2 small nuclear ribonucleoprotein B)
- Tcf4 (transcription factor 4)
- Tradd (TNFRSF1A-associated via death domain)
- Zyg11b (zyg-ll family member B, cell cycle regulator)
